PC(14:1(9Z)/18:0)
Homo sapiens, Harmonizome dataset HMDB Metabolites of Enzymes

Link: http://www.hmdb.ca/metabolites/HMDB07904
Set type: metabolite
Association: protein-metabolite associations by manual literature curation
Measurement: association by literature curation

Genes (77):
- ABCB4 (ATP binding cassette subfamily B member 4)
- APOA5 (apolipoprotein A5)
- ARFGAP1 (ARF GTPase activating protein 1)
- ATP10A (ATPase phospholipid transporting 10A (putative))
- ATP10B (ATPase phospholipid transporting 10B (putative))
- ATP10D (ATPase phospholipid transporting 10D (putative))
- ATP11A (ATPase phospholipid transporting 11A)
- ATP11B (ATPase phospholipid transporting 11B (putative))
- ATP11C (ATPase phospholipid transporting 11C (ATP11C blood group))
- ATP8A1 (ATPase phospholipid transporting 8A1)
- ATP8A2 (ATPase phospholipid transporting 8A2)
- ATP8B1 (ATPase phospholipid transporting 8B1)
- ATP8B2 (ATPase phospholipid transporting 8B2)
- ATP8B3 (ATPase phospholipid transporting 8B3)
- ATP8B4 (ATPase phospholipid transporting 8B4 (putative))
- ATP9A (ATPase phospholipid transporting 9A)
- BDH1 (3-hydroxybutyrate dehydrogenase 1)
- CEPT1 (choline/ethanolamine phosphotransferase 1)
- CHKA (choline kinase alpha)
- CHPT1 (choline phosphotransferase 1)
- CLC (Charcot-Leyden crystal galectin)
- LCAT (lecithin-cholesterol acyltransferase)
- LPCAT1 (lysophosphatidylcholine acyltransferase 1)
- LPCAT2 (lysophosphatidylcholine acyltransferase 2)
- LPCAT3 (lysophosphatidylcholine acyltransferase 3)
- LRAT (lecithin retinol acyltransferase)
- LYPLA1 (lysophospholipase 1)
- LYPLA2 (lysophospholipase 2)
- MOGAT2 (monoacylglycerol O-acyltransferase 2)
- PCTP (phosphatidylcholine transfer protein)
- PCYT1A (phosphate cytidylyltransferase 1A, choline)
- PCYT1B (phosphate cytidylyltransferase 1B, choline)
- PEBP1 (phosphatidylethanolamine binding protein 1)
- PEBP4 (phosphatidylethanolamine binding protein 4)
- PEMT (phosphatidylethanolamine N-methyltransferase)
- PITPNA (phosphatidylinositol transfer protein alpha)
- PITPNB (phosphatidylinositol transfer protein beta)
- PITPNM1 (phosphatidylinositol transfer protein membrane associated 1)
- PITPNM2 (phosphatidylinositol transfer protein membrane associated 2)
- PITPNM3 (PITPNM family member 3)
- PLA2G10 (phospholipase A2 group X)
- PLA2G12A (phospholipase A2 group XIIA)
- PLA2G12B (phospholipase A2 group XIIB)
- PLA2G15 (phospholipase A2 group XV)
- PLA2G1B (phospholipase A2 group IB)
- PLA2G2A (phospholipase A2 group IIA)
- PLA2G2C (phospholipase A2 group IIC)
- PLA2G2D (phospholipase A2 group IID)
- PLA2G2E (phospholipase A2 group IIE)
- PLA2G2F (phospholipase A2 group IIF)
- PLA2G3 (phospholipase A2 group III)
- PLA2G4A (phospholipase A2 group IVA)
- PLA2G4B (phospholipase A2 group IVB)
- PLA2G4C (phospholipase A2 group IVC)
- PLA2G4D (phospholipase A2 group IVD)
- PLA2G4E (phospholipase A2 group IVE)
- PLA2G4F (phospholipase A2 group IVF)
- PLA2G5 (phospholipase A2 group V)
- PLA2G6 (phospholipase A2 group VI)
- PLB1 (phospholipase B1)
- PLCD3 (phospholipase C delta 3)
- PLD1 (phospholipase D1)
- PLD2 (phospholipase D2)
- PLD3 (phospholipase D family member 3)
- PLD4 (phospholipase D family member 4)
- PLD6 (phospholipase D family member 6)
- PLSCR1 (phospholipid scramblase 1)
- PLSCR2 (phospholipid scramblase 2)
- PLSCR3 (phospholipid scramblase 3)
- PLSCR4 (phospholipid scramblase 4)
- PLSCR5 (phospholipid scramblase family member 5)
- PLTP (phospholipid transfer protein)
- PNPLA6 (patatin like domain 6, lysophospholipase)
- PTDSS1 (phosphatidylserine synthase 1)
- SCGB1A1 (secretoglobin family 1A member 1)
- SGMS1 (sphingomyelin synthase 1)
- SGMS2 (sphingomyelin synthase 2)
